Organism: Homo sapiens
Source: DIANA-TarBase v9

Targets supported by HITS-CLIP (188):
ABCA5, ACADSB, ACOT7, ACTG1, ADCYAP1R1, ADGRL3, AHDC1, AIMP2, AJAP1, AMFR, ANGPT2, ANK2, ANKRD44, APBB2, APPBP2, ARHGAP12, ARHGAP5, ARHGEF40, ARL4C, ARMCX2, ASTN1, ATP6V1H, BCS1L, BICD1, BLTP1,
BRD8, BTBD7, C2CD5, CACNA2D1, CAMK1, CBX5, CCDC88A, CDH8, CDYL, CFL2, CIT, CLN8, CLSTN1, CLTC, CNTN1, COPS4, CPD, CPSF6, CSNK1A1, CSNK1G3, DDX1, DDX3Y, DDX5, DESI2, DIAPH2,
DLC1, DNAJC13, DOCK7, DOP1B, DUSP22, EIF1B, ENSG00000283782, EXOSC3, FARSB, FAT1, FBXO21, FGD1, FLRT2, FLT4, FOXN3, FYN, G3BP2, GALNT17, GASK1B, GINM1, GPHN, GRIN2B, HAPSTR1, HSPA9, HYAL2,
IQGAP1, IRF2BP2, ITGA1, ITGB1BP1, JAK2, JAKMIP2, KALRN, KBTBD11-OT1, KBTBD2, KCNAB2, KCNMA1, KCTD2, KIF1A, KLF12, L1CAM, LARP1, LINGO2, LRP8, MAP2, MAPRE2, MEF2C, MESD, METAP1, MGAT5, MIER3,
MRPS27, MTMR10, MYO5A, NEDD9, NEMF, NEO1, NOP9, NPHP4, NR2C2, NRXN1, NUP133, NWD2, OGT, OPCML, OTUD5, OXR1, PAPSS2, PCDH17, PDSS1, PELI1, PELP1, PFKFB3, PHYHIP, PIAS2, PIP4K2A,
PNCK, PNPLA6, POGZ, PRDM2, PRKDC, PRRC1, PTPN21, PTPRG, PTPRR, PTPRZ1, RAB2A, RABL2A, RAD50, RANBP10, RANBP9, RC3H2, RCAN2, REV3L, RHOBTB3, RPL4, RPRD2, SAMD8, SAR1B, SEC63, SERTM1,
SEZ6L, SH3GLB2, SHROOM3, SLAIN2, SLC9A6, SPCS1, STAU1, STOML2, TBC1D9B, TEAD1, TECPR2, TESPA1, TFIP11, TGFBR1, TIAM2, TIPARP, TLN1, TNKS, TPR, TRAPPC14, TRPS1, TSPYL4, TUBGCP4, UBE2E2, UBE4B,
UCHL1, UTP14A, VCP, VWF, WDR44, WNK1, XPO7, YBX1, YTHDF3, ZCCHC8, ZKSCAN1, ZMIZ1, ZNF207

microRNA: hsa-miR-376b-5p
